D cell
Danio rerio, ZFIN single-gene phenotypes, by affected structure or process

A cell found throughout the gastrointestinal tract and in the pancreas. They secrete somatostatin in both an endocrine and paracrine manner. Somatostatin inhibits gastrin, cholecystokinin, insulin, glucagon, pancreatic enzymes, and gastric hydrochloric acid. A variety of substances which inhibit gastric acid secretion (vasoactive intestinal peptide, calcitonin gene-related peptide, cholecystokinin, beta-adrenergic agonists, and gastric inhibitory peptide) are thought to act by releasing somatostatin.

Identifier: ZFA:0009228
Synonyms: D cells
Parent terms: is a enteroendocrine cell; is a somatostatin secreting cell; part of digestive system
Child terms with annotated genes: pancreatic D cell (6)
Aspect: zebrafish anatomy

Genes whose perturbation gives this phenotype (1):
- pax6b (paired box 6b): (decreased amount) AB + MO4-pax6b ZDB-PUB-100302-2; (decreased amount) pax6b<sa86/sa86> ZDB-PUB-100302-2; (decreased amount) AB + MO5-pax6b ZDB-PUB-100302-2; 2 more

Further genes annotated to more specific terms (5):
ascl1b, bbs1, bbs4, cdx4, hhex
